Organism: Mus musculus
Source: Gene Ontology annotations
Aspect: molecular function
Evidence codes: IBA biological aspect of ancestor; IEA electronic annotation; IMP mutant phenotype; ISO sequence orthology; ISS sequence or structural similarity

Genes annotated directly (1):
- Adprs: enables, IMP PMID:29234005; ISS; IBA; IEA; 1 more

GO term: ADP-ribosylserine-[protein] hydrolase activity
Catalysis of the reaction: O-(ADP-D-ribosyl)-L-seryl-[protein] + H2O = ADP-D-ribose + L-seryl-[protein].
Identifier: GO:0140292
Synonyms: ADP-ribosylserine hydrolase activity
Parent terms: is a hydrolase activity, hydrolyzing N-glycosyl compounds; is a catalytic activity, acting on a protein
